Disease: periventricular nodular heterotopia 7
Species: Danio rerio
Database: Alliance of Genome Resources disease annotations
Description: A periventricular nodular heterotopia characterized by abnormal neuronal migration during brain development resulting in delayed psychomotor development and intellectual disability; some patients develop seizures that has material basis in heterozygous mutation in the NEDD4L gene on chromosome 18q21.
Identifier: DOID:0061270
Synonyms: NEDD4L-RELATED CONDITION; periventricular nodular heterotopia with syndactyly, cleft palate and developmental delay; PVNH7
Parent terms: is a periventricular nodular heterotopia; is a autosomal dominant disease; is a syndactyly; is a cleft palate; is a Developmental Disabilities
Evidence codes: IEA electronic annotation

Associated genes (1):
- nedd4l (NEDD4 like E3 ubiquitin protein ligase): implicated via orthology, IEA based on NEDD4L (Hsa)
